GO term: response to nitric oxide
Species: Bos taurus
Database: Gene Ontology annotations
Description: Any process that results in a change in state or activity of a cell or an organism (in terms of movement, secretion, enzyme production, gene expression, etc.) as a result of a nitric oxide stimulus.
Identifier: GO:0071731
Parent terms: is a response to nitrogen compound; is a response to oxygen-containing compound
Child terms with annotated genes: cellular response to nitric oxide (4)
Aspect: biological process
Evidence codes: IEA electronic annotation

Genes annotated directly (2):
- EGLN1 (egl-9 family hypoxia inducible factor 1): involved in, IEA
- SCN11A (sodium voltage-gated channel alpha subunit 11): involved in, IEA

Further genes annotated to more specific terms (4):
A0AAF6YHR7, DPEP1, FOXO1, GUCY1B1
